KMOE-2
Homo sapiens, Harmonizome dataset Sanger Dependency Map Cancer Cell Line Proteomics

cell line derived from Acute Myeloid Leukemia Tumour (Cell Model Passports, SIDM01019)

Link: https://cellmodelpassports.sanger.ac.uk/passports/SIDM01019
Set type: cell line
Association: gene-cell line associations by differential expression of genes across cell lines
Measurement: protein expression by mass spectrometry

Higher abundance (99):
- ACTL6A (actin like 6A)
- AK6 (adenylate kinase 6)
- ALDH16A1 (aldehyde dehydrogenase 16 family member A1)
- ANKRD27 (ankyrin repeat domain 27)
- APRT (adenine phosphoribosyltransferase)
- ARHGAP9 (Rho GTPase activating protein 9)
- ARHGEF2 (Rho/Rac guanine nucleotide exchange factor 2)
- ARRB1 (arrestin beta 1)
- C12orf43 (chromosome 12 open reading frame 43)
- CAPNS2 (calpain small subunit 2)
- CDKN2A (cyclin dependent kinase inhibitor 2A)
- CHD1 (chromodomain helicase DNA binding protein 1)
- CHTF8 (chromosome transmission fidelity factor 8)
- CLIC1 (CLIC family member 1)
- CMPK2 (cytidine/uridine monophosphate kinase 2)
- CNST (consortin, connexin sorting protein)
- COIL (coilin)
- CSNK2B (casein kinase 2 beta)
- CSTF1 (cleavage stimulation factor subunit 1)
- DDX46 (DEAD-box helicase 46)
- DIAPH1 (diaphanous related formin 1)
- DNAJC1 (DnaJ heat shock protein family (Hsp40) member C1)
- EFTUD2 (elongation factor Tu GTP binding domain containing 2)
- EIF2AK2 (eukaryotic translation initiation factor 2 alpha kinase 2)
- EIF4G2 (eukaryotic translation initiation factor 4 gamma 2)
- ENSA (endosulfine alpha)
- FAF1 (Fas associated factor 1)
- G3BP2 (G3BP stress granule assembly factor 2)
- GIT1 (GIT ArfGAP 1)
- GTF3C5 (general transcription factor IIIC subunit 5)
- GTSF1 (gametocyte specific factor 1)
- HMGN5 (high mobility group nucleosome binding domain 5)
- HOMER1 (homer scaffold protein 1)
- HSPA4L (heat shock protein family A (Hsp70) member 4 like)
- IFI35 (interferon induced protein 35)
- IFIT3 (interferon induced protein with tetratricopeptide repeats 3)
- IGF2BP1 (insulin like growth factor 2 mRNA binding protein 1)
- ISG15 (ISG15 ubiquitin like modifier)
- ISOC1 (isochorismatase domain containing 1)
- LAP3 (leucine aminopeptidase 3)
- LGALS9 (galectin 9)
- LSM1 (LSM1 homolog, mRNA degradation associated)
- MAGEA4 (MAGE family member A4)
- METAP1 (methionyl aminopeptidase 1)
- MIR6812 (microRNA 6812)
- MSN (moesin)
- MX1 (MX dynamin like GTPase 1)
- NLE1 (notchless homolog 1)
- NOSIP (nitric oxide synthase interacting protein)
- NUFIP2 (nuclear FMR1 interacting protein 2)
- NUP43 (nucleoporin 43)
- NUP54 (nucleoporin 54)
- OAS3 (2'-5'-oligoadenylate synthetase 3)
- PAK2 (p21 (RAC1) activated kinase 2)
- PCYT1A (phosphate cytidylyltransferase 1A, choline)
- PEBP1 (phosphatidylethanolamine binding protein 1)
- PEX3 (peroxisomal biogenesis factor 3)
- PPAT (phosphoribosyl pyrophosphate amidotransferase)
- PRDX1 (peroxiredoxin 1)
- PRPF19 (pre-mRNA processing factor 19)
- PRPF31 (pre-mRNA processing factor 31)
- RAB35 (RAB35, member RAS oncogene family)
- RBBP4 (RB binding protein 4, chromatin remodeling factor)
- RFC2 (replication factor C subunit 2)
- RFC5 (replication factor C subunit 5)
- RHOA (ras homolog family member A)
- RHOG (ras homolog family member G)
- RPL30 (ribosomal protein L30)
- RPL37A (ribosomal protein L37a)
- RUVBL1 (RuvB like AAA ATPase 1)
- RUVBL2 (RuvB like AAA ATPase 2)
- SAE1 (SUMO1 activating enzyme subunit 1)
- SAP30BP (SAP30 binding protein)
- SDSL (serine dehydratase like)
- SGTB (small glutamine rich tetratricopeptide repeat co-chaperone beta)
- SH3BGRL (SH3 domain binding glutamate rich protein like)
- SHQ1 (SHQ1, H/ACA ribonucleoprotein assembly factor)
- SMARCA2 (SWI/SNF related BAF chromatin remodeling complex subunit ATPase 2)
- SMC1B (structural maintenance of chromosomes 1B)
- SNRPD2 (small nuclear ribonucleoprotein D2 polypeptide)
- SNRPD3 (small nuclear ribonucleoprotein D3 polypeptide)
- SNRPE (small nuclear ribonucleoprotein polypeptide E)
- SNX5 (sorting nexin 5)
- SRRM1 (serine and arginine repetitive matrix 1)
- SRSF9 (serine and arginine rich splicing factor 9)
- STAT1 (signal transducer and activator of transcription 1)
- STAT3 (signal transducer and activator of transcription 3)
- SUMO2 (small ubiquitin like modifier 2)
- SUPT6H (SPT6 homolog, histone chaperone and transcription elongation factor)
- TAOK3 (TAO kinase 3)
- TGFB1 (transforming growth factor beta 1)
- TRIM25 (tripartite motif containing 25)
- TRIM28 (tripartite motif containing 28)
- TUBGCP2 (tubulin gamma complex component 2)
- U2AF2 (U2 small nuclear RNA auxiliary factor 2)
- UBA2 (ubiquitin like modifier activating enzyme 2)
- UBE2L6 (ubiquitin conjugating enzyme E2 L6)
- VASP (vasodilator stimulated phosphoprotein)
- WBP2 (WW domain binding protein 2)

Lower abundance (99):
ACAA2 ACOT9 ADAM9 ADGB AK4 ANXA2 APOB ATP6AP2 BIN1 BLVRA BRI3 CBR3 CCDC127 CD46 CHIC2 CKAP4 COBLL1 CST3 CTTN DAG1 DBT DCBLD2 DDR1 DNAJB6 DYNC1LI2
EMC10 EXD2 FAM120A FKBP9 FLVCR1 FNBP1L FYCO1 GDA GNA11 GNG7 GOLGA5 GPR107 HINT3 HMGCL IDH3A IDH3G IKZF3 ISCA2 JUNB KIAA2013 KIDINS220 LAMA5 LDLR LIN7C LOC101929615
MARCKS MTFMT MYO1C NDUFA12 NDUFA7 NDUFB8 NDUFB9 NDUFS1 NDUFV2 NEFM NGRN NOP53 NUDT14 PFKM PIM1 PKP2 PKP4 PLOD3 RAI14 REEP5 REEP6 SCRN3 SHCBP1 SHMT1 SLC38A10
SNTB2 SOAT1 SPTAN1 STRN3 STX8 SYNJ2BP TBC1D17 TCF4 TDRD3 TFPT TJP2 TMED4 TMEM11 TRIM23 TRPM4 TTYH3 TWSG1 UBE2G1 UBXN4 UNC93B1 VN1R110P XPC YES1 YIPF1
